Compound: PF-4989216
Species: Homo sapiens
Database: Probes & Drugs

Targets (6):
- PIK3CB (phosphatidylinositol-4,5-bisphosphate 3-kinase catalytic subunit beta): cellular pActivity 6.91
- PIK3R1 (phosphoinositide-3-kinase regulatory subunit 1): biochemical pActivity 8.27
- MTOR (mechanistic target of rapamycin kinase): biochemical pActivity 5.62
- PIK3CA (phosphatidylinositol-4,5-bisphosphate 3-kinase catalytic subunit alpha): biochemical pActivity 8.27
- PIK3CD (phosphatidylinositol-4,5-bisphosphate 3-kinase catalytic subunit delta): cellular pActivity 7.82
- PIK3CG (phosphatidylinositol-4,5-bisphosphate 3-kinase catalytic subunit gamma): cellular pActivity 7.22
